TRMT112 (Homo sapiens): relations recorded in curated interaction databases

TRMT112 interacts with AAR2 (BioGRID) [PMID 28515276]; ACIN1 (BioGRID) [PMID 22939629]; ACTB (IntAct/BioGRID) [PMID 26496610]; ALKBH8 (IntAct) [PMID 20123966, 20308323, 34948388]; ARF6 (IntAct) [PMID 17353931]; ASXL1 (BioGRID) [PMID 36180891]; ASXL2 (BioGRID) [PMID 36180891]; ATG16L1 (BioGRID) [PMID 30196744]; BRD4 (BioGRID) [PMID 32416067]; BUD23 (IntAct/BioGRID) [PMID 25851604, 26186194, 26472760, 28514442, 32296183, 33961781 and 1 more]; CAND1 (BioGRID) [PMID 22863883]; CCNF (BioGRID) [PMID 36114006]; CLEC16A (BioGRID) [PMID 36538041]; CUL2 (IntAct/BioGRID) [PMID 21145461]; DCAF4 (BioGRID) [PMID 37689310]; DHX15 (BioGRID) [PMID 26344197]; DYNC1I2 (BioGRID) [PMID 28718761]; EFTUD2 (BioGRID) [PMID 28515276]; EGLN3 (BioGRID) [PMID 26972000]; EIF3E (IntAct/BioGRID) [PMID 26496610]; EPB41 (IntAct) [PMID 17353931]; ESR2 (BioGRID) [PMID 29509190]; EZR (IntAct/BioGRID) [PMID 29568061]; FAS (BioGRID) [PMID 34917906]; FZR1 (BioGRID) [PMID 33306668].
TRMT112 interacts with H4C1 (BioGRID) [PMID 30804502]; H4C11 (BioGRID) [PMID 30804502]; H4C12 (BioGRID) [PMID 30804502]; H4C13 (BioGRID) [PMID 30804502]; H4C14 (BioGRID) [PMID 30804502]; H4C15 (BioGRID) [PMID 30804502]; H4C16 (BioGRID) [PMID 30804502]; H4C2 (BioGRID) [PMID 30804502]; H4C3 (BioGRID) [PMID 30804502]; H4C4 (BioGRID) [PMID 30804502]; H4C5 (BioGRID) [PMID 30804502]; H4C6 (BioGRID) [PMID 30804502]; H4C8 (BioGRID) [PMID 30804502]; H4C9 (BioGRID) [PMID 30804502]; HLA-B (IntAct) [PMID 17353931]; HNF4A (BIND) [PMID 14988562]; HSCB (IntAct/BioGRID) [PMID 28380382]; IKBKE (IntAct) [PMID 17353931]; IPO4 (BioGRID) [PMID 22863883]; IPO7 (BioGRID) [PMID 22863883]; ITFG1 (BioGRID) [PMID 25437307]; KAT6A (BioGRID) [PMID 36180891]; KLF16 (IntAct/BioGRID) [PMID 35140242]; KLF8 (IntAct/BioGRID) [PMID 35140242]; LRRK1 (IntAct) [PMID 24947832].
TRMT112 interacts with LRRK2 (IntAct) [PMID 31046837]; LUC7L3 (BioGRID) [PMID 22939629]; MAFB (BioGRID) [PMID 31822558]; MCC (IntAct) [PMID 17353931]; MED29 (IntAct) [PMID 15175163]; MEOX2 (BioGRID) [PMID 32296183]; METTL5 (IntAct/BioGRID) [PMID 32296183, 34948388]; N6AMT1 (IntAct) [PMID 18539146, 25851604, 34948388]; NAPRT (BioGRID) [PMID 26344197]; NCSTN (BioGRID) [PMID 22939629]; NOP56 (BioGRID) [PMID 22939629]; NPM1 (IntAct/BioGRID) [PMID 26496610]; NR2C2 (BioGRID) [PMID 30463901]; PHB1 (BioGRID) [PMID 27025967]; PIH1D1 (BioGRID) [PMID 28515276]; PLEKHA4 (BioGRID) [PMID 31091453]; PRKAB1 (IntAct) [PMID 17353931]; PRKN (BioGRID) [PMID 35256949]; PRPF40A (BioGRID) [PMID 22939629]; RARA (BioGRID) [PMID 26496610]; RBM14 (BioGRID) [PMID 22939629]; RBM39 (BioGRID) [PMID 22939629]; RECQL4 (BioGRID) [PMID 29229926]; RGS20 (IntAct/BioGRID) [PMID 17353931]; RPL10 (IntAct/BioGRID) [PMID 26496610].
TRMT112 interacts with RPL11 (BioGRID) [PMID 35073964]; RPN2 (BioGRID) [PMID 36168628]; RRP1B (IntAct) [PMID 20926688]; SAFB (BioGRID) [PMID 22939629]; SART1 (BioGRID) [PMID 22939629]; SCOC (BioGRID) [PMID 26344197]; SF3A1 (BioGRID) [PMID 22939629]; SF3B1 (BioGRID) [PMID 22939629]; SLX9 (BioGRID) [PMID 35271311]; SRSF1 (BioGRID) [PMID 22939629]; SRSF10 (BioGRID) [PMID 22939629]; SRSF11 (BioGRID) [PMID 22939629]; SRSF3 (BioGRID) [PMID 22939629]; SRSF5 (BioGRID) [PMID 22939629]; SYNCRIP (IntAct/BioGRID) [PMID 26496610]; TAGLN (IntAct) [PMID 32774160]; THOC1 (BioGRID) [PMID 22939629]; THOC7 (BioGRID) [PMID 22939629]; THUMPD2 (IntAct) [PMID 34948388]; THUMPD3 (IntAct/BioGRID) [PMID 22939629, 28514442, 32296183, 33961781, 34948388]; TNIK (IntAct) [PMID 17353931]; TRAF6 (IntAct) [PMID 17353931]; TRIM67 (BioGRID) [PMID 36215168]; TRMT11 (IntAct/BioGRID) [PMID 28514442, 33961781, 34948388]; UBE2O (BioGRID) [PMID 36273042].
TRMT112 interacts with UFL1 (BioGRID) [PMID 32807901]; UPF1 (BIND/IntAct) [PMID 15231747]; VHL (IntAct) [PMID 17353931]; WDR5 (BioGRID) [PMID 33022573]; WWP2 (BioGRID) [PMID 31048545]; ZDHHC5 (IntAct) [PMID 31402609]; ZRANB1 (BioGRID) [PMID 35944360].
TRMT112 is affected by S-adenosyl-L-methionine zwitterion (IntAct) [PMID 14681455, 20123966, 20308323, 25851604, 26214185, 31061526 and 4 more]; iron(2+) (IntAct) [PMID 14681455, 20123966, 20308323, 34948388].
TRMT112 is in a complex with ALKBH8 (IntAct) [PMID 14681455, 20123966, 20308323, 34948388]; BUD23 (IntAct) [PMID 14681455, 25851604, 26214185, 34948388]; METTL5 (IntAct) [PMID 14681455, 31328227, 33357433]; N6AMT1 (IntAct) [PMID 14681455, 31061526, 34948388]; THUMPD2 (IntAct) [PMID 14681455, 34948388]; THUMPD3 (IntAct) [PMID 14681455, 34669960, 34948388]; TRMT11 (IntAct) [PMID 14681455, 34948388].